microRNA set: chr17 4969702 4970150
Species: Homo sapiens
Database: miEAA, miRBase Cluster precursor

microRNAs (2):
hsa-mir-6864, hsa-mir-6865
